Organism: Arabidopsis thaliana
Source: Gene Ontology annotations
Aspect: molecular function
Evidence codes: IEA electronic annotation

Genes annotated directly (1):
- ACX4: enables, IEA

GO term: short-chain fatty acyl-CoA oxidase activity
Catalysis of the reaction: a short-chain 2,3-saturated fatty acyl-CoA + O2 = a short-chain (2E)-enoyl-CoA + H2O2.
Identifier: GO:0120522
Parent terms: is a acyl-CoA oxidase activity
